Organism: Homo sapiens
Source: Alliance of Genome Resources disease annotations
Evidence codes: IAGP association of genotype and phenotype

Associated genes (1):
- TUBGCP4 (tubulin gamma complex component 4): implicated, IAGP

Disease: microcephaly and chorioretinopathy 3
A syndrome that is characterized by congenital microcephaly and chorioretinal dysplasia associated with poor vision and nystagmus and has material basis in compound heterozygous mutation in the TUBGCP4 gene.
Identifier: DOID:0080107
Synonyms: AUTOSOMAL RECESSIVE CHORIORETINOPATHY-MICROCEPHALY SYNDROME; MCCRP3; Microcephaly and Chorioretinopathy, Autosomal Recessive, 3; TUBGCP4-RELATED CONDITION; TUBGCP4-RELATED DISORDERS
Parent terms: is a autosomal recessive disease; is a Microcephaly and Chorioretinopathy
